# regulation of DNA methylation-dependent heterochromatin formation (GO:0090308)

Organism: Mus musculus
Source: miEAA, GO Annotations indirect mature

microRNAs (2):
- mmu-miR-425-5p
- mmu-miR-340-5p
